# neutrophil

Organism: Danio rerio
Source: Alliance of Genome Resources curated wild-type expression
Aspect: zebrafish anatomy

Any of the immature or mature forms of a granular leukocyte that in its mature form has a nucleus with three to five lobes connected by slender threads of chromatin, and cytoplasm containing fine inconspicuous granules and stainable by neutral dyes.

Genes expressed here (16):
- srgn (serglycin): (Hatching:Long-pec, RNA in situ) PMID:25665803; (Hatching:Long-pec, RNA in situ) PMID:27268086; 2 more
- npsn (nephrosin): (Larval:Protruding-mouth, RNA in situ) PMID:28835569; (Pharyngula:Prim-25, RNA in situ) PMID:36300552; 1 more
- cybb (cytochrome b-245 beta chain): (Pharyngula:Prim-25, RNA in situ) PMID:27268086
- cfp (complement factor properdin): (Pharyngula:Prim-25, RNA in situ) PMID:23416932; (Larval:Protruding-mouth, RNA in situ) PMID:23416932; 2 more
- rac2 (Rac family small GTPase 2): (Adult, immunohistochemistry) PMID:22992407
- mmp9 (matrix metallopeptidase 9): (Hatching:Long-pec, RNA in situ) PMID:21421851
- cebp1 (CCAAT/enhancer binding protein (C/EBP) 1): (Segmentation:26+ somites, RNA in situ) PMID:22493295; (Pharyngula:Prim-5, RNA in situ) PMID:25044883; 1 more
- mpx (myeloid-specific peroxidase): (Larval:Day 5, RNA in situ) PMID:35622134; (Larval:Day 5, RNA in situ) PMID:35795682; 65 more
- jak3 (Janus kinase 3 (a protein tyrosine kinase, leukocyte)): (Adult, RT-PCR) PMID:36291730
- lyz (lysozyme): (Larval:Protruding-mouth, RNA in situ) PMID:30898970; (Larval:Protruding-mouth, RNA in situ) PMID:28835569; 16 more
- lcp1 (lymphocyte cytosolic protein 1 (L-plastin)): (Larval:Protruding-mouth, immunohistochemistry) PMID:19097072; (Larval:Protruding-mouth, immunohistochemistry) PMID:18782862; 3 more
- coro1a (coronin 1A): (Pharyngula:Prim-5, RNA in situ) PMID:15520368
- mfap4.1 (microfibril associated protein 4, tandem duplicate 1): (Juvenile:Days 30-44, RNA in situ) PMID:41488008
- lta4h (leukotriene A4 hydrolase): (Hatching:Long-pec, RNA in situ) PMID:20211140
- dram1 (DNA damage regulated autophagy modulator 1): (Larval:Day 6, RT-PCR) PMID:24922577; (Larval:Day 5, RT-PCR) PMID:24922577
- hvcn1 (hydrogen voltage gated channel 1): (Adult, RT-PCR) PMID:28774948

Further genes annotated to more specific terms (1):
- spi1b (Spi-1 proto-oncogene b)

Identifier: ZFA:0009327
Synonyms: neutrocyte; neutrophil leucocyte; neutrophil leukocyte; neutrophilic leucocyte; neutrophilic leukocyte
Parent terms: is a granulocyte
Child terms with annotated genes: mature neutrophil (4); immature neutrophil (1)
